Organism: Homo sapiens
Source: ChEA3 tissue library, heart
Content: genes co-expressed with the factor in samples of this tissue

Co-expressed genes (300):
CTD-2206N4.4, CYP3A4, TPT1P5, RP11-146N23.1, NBPF25P, SPTA1, FBXO8, ABTB3, MAP4K2, POLR3K, ATRIP, DDX56, NPHP1, CDC42SE2, SGMS1, INO80, TSEN54, G2E3, PIGH, MIMS1, GABPB2, TRRAP, KAT6A, TMEM167B, PSMD9,
URB1, BMP2K, PELO, MAEA, FUBP3, EGLN3, ATP6V1C1, FRMD4A, CPLANE1, GNL2, ADSS2, SPECC1, DIP2B, ELOVL7, PHKB, PDXK, SH3GL1, TRIP12, CAB39, USP5, NCAPD2, WDR82, GUCY1A1, AASS, GPBP1L1,
RNPEPL1, UBXN6, ZNF800, PIM1, EPS15, VPS13A, RO60, MTCO1P42, PREPL, RBM38, SLC44A1, WDR90, TLR5, CDC42BPA, LARGE1, CLCN3, RP5-1000K24.2, PBLD, VNN3P, TNPO1P1, AL354828.1, TMEM232, TPTE, SLC25A18P1, AMD1P4,
ATXN3L, MUC4, BEND4, SLC9B2, ZNF575, RABL2A, CDK20, ZNF620, HERC2P4, TEX9, IGSF9, SLC67A2, DYNC1LI1, ARMC10, IGHG1, RP9P, MOB4, CYTIP, GINS4, ZNF738, HPN, ARFRP1, KLHL8, RILPL2, DNMT1,
TSLIG3C, CLN3, SLC38A6, TFCP2, PARP2, AFAP1L2, C2CD5, TMEM231, TUFT1, MTERF4, TMUB2, FYRD1, CLCC1, LTAP1, SNAPC1, CDK10, ZNF875, RAF1, ATG10, BUD23, H1-5, RAP1B, MTMR3, SPG21, RAB3IP,
CALCOCO1, TSPAN3, HBB, STK11, CAND1, PIGL, ZNF24, SF3B3, DESI1, SFXN2, MRPS7, HLA-C, ZMYM2, SEC11A, MTPN, TUBB1, ABL2, ATP5MC3, CLDN11, FYB1, HNRNPUL2-BSCL2, REPS2, ASNS, RPS3A, ARPC5,
ERICH3, AHCY, SUPT16H, PLEK, MMRN1, SPTB, ZC3HAV1, RP11-111M22.2, HINT3, AKNA, AFAP1, NRGN, SHLD2P2, CLEC4E, SMG1, RP11-307A17.2, CXCR2P1, GAPDHP67, RP11-278L15.6, PDE11A, RP11-209M4.1, FAAP24, ENKUR, BTK, ZNF257,
RPS7P1, ANKFN1, DDX39BP1, RP1-302D9.5, RP11-1394O16.1, MRPS35P3, RP11-54P19.1, SCP2D1, CTC-788C1.2, LIMS3, RP11-11N6.1, RP11-122C5.2, RP1-107N3.2, COX6CP18, OR1L1, XKRYP1, XKRYP2, AC005730.2, OR51R1P, SEPTIN14P21, CTD-2275D10.2, RP11-14J16.1, AC009310.1, CYP4A43P, MTCYBP17,
RP11-702M1.2, RP11-294C11.7, RP1-69B13.2, IGHVII-74-1, AC093166.4, IGHV3-75, OR2AP1, PRPS1P1, TRAJ41, RP5-1173P7.1, CDY5P, CDY9P, TRAJ21, CTB-179I1.3, GS1-214D18.3, RP11-701P16.3, Z98941.1, RP5-859I17.2, MTND5P34, AC011998.2, RP11-756D7.1, RP11-9G10.1, AC007253.1, TUBB3P2, RP11-864G5.7,
OR51F1, RP11-362A1.2, SNRPGP13, NCSTNP1, CTB-31C7.3, CICP10, IGHV3-76, OR2R1P, CTD-2593A12.3, TRAJ26, FAM8A4P, ABC7-481722F1.1, TRAJ52, POLR3KP1, OR11J2P, RP11-578F21.13, CTB-161J7.1, TRAJ19, AC006130.4, RPS12P15, TRAJ8, OR51F3P, MRPS18BP1, RPL39P29, MED28P6,
CTC-394G3.2, OR5AM1P, AF228730.8, RP11-232D9.4, OR51S1, RP11-740N7.3, RPL34P29, RBMY2YP, TRAJ12, RP11-386D6.3, TRAJ6, YPEL5P1, ACTR3BP4, RP11-7G12.2, FAM8A5P, AC004022.7, RP11-166J5.1, OR51A6P, CTB-113I20.1, RP11-102D18.1, CTBP2P1, RP11-483M24.2, OR1N1, RP11-290L1.7, TRAJ14,
DCDC2, RPL36AP35, CTB-186H2.2, DASS-397D15.5, RP1-21P18.1, AC002127.2, RP11-505P4.5, OR3A4P, MRPL57P7, RP4-669B10.6, RP6-14C6.3, RP11-793H4.1, AC100821.1, RP6-60B16.1, RP11-185H22.1, NR1H5P, ELOCP23, OR5K3, RP11-440D17.2, RP11-983G14.2, AP006294.2, TRBV24OR9-2, CH17-212P11.6, GS1-388B5.6, ELOCP32

Transcription factor: NFX1 (nuclear transcription factor, X-box binding 1)
